Therapeutic Target Database, clinical trial target

Drugs by highest clinical status
Phase 2: ELX-02
Phase 1: TST-10088 (immunomodulator (immunostimulant))


Target: Ribosome (hRBS)
